DLX2 (distal-less homeobox 2)
Homo sapiens, ChEA3 tissue library, cervix

Content: genes co-expressed with the factor in samples of this tissue

Co-expressed genes (300):
PRR7 ISL2 GBX2 CBX8 CTXN1 MCAT BCL2L12 SLC25A1 NICOL1 LRFN1 MLF2 ERF TSEN34 PAFAH1B3 CTU1 DLX1 IRX3 PDXP SDF2L1 FAM174C IRX5 MRPS34 NRGN CCDC137 CBX4
RTN4R TMEM160 PGP DRD4 SNAPC2 TMUB1 CDKN2A FOXO6 SLC25A22 ALKBH7 SNCG AKT1S1 C19orf73 DCXR IRF2BP1 ROGDI NME4 MRPL41 RHBDL1 ATP6V0C CCDC107 NAA38 CTAG2 DLX3 NKX2-1
SOX12 NME3 HOXC6 EMC6 LAGE3 ZNF296 PPFIA3 PDF POLR2L POLDIP3 EXOSC4 FZD9 RP11-313M3.1 USP2 CBARP MYL11 MRPL23 C19orf81 CITED2 TMEM151B PNKD RBPMS2 RP11-342M3.2 RAC3 KREMEN2
ETV2 AL034550.1 ZIC2 ENTREP3 ADM5 GPR3 CLIC3 TRABD MNX1 FAM171A2 ID3 AC145212.2 NIPSNAP1 SLC7A5 NKX2-8 MPV17L2 NDUFAF8 ZNF428 RPRM RP11-80H5.5 TUSC2 MAGEA3 HOXC9 ZNF628 CSAG4
TSR3 PRRX2 MIR1199 AF277315.13 JPT1 GCAT BORCS6 FIZ1 AMH PAGE1 EFNA2 ASPNAT NDUFB10 NRARP FAM222A BCORL1 CRELD2 PEMT MRPL38 POLRMTP1 PWP2 PLPPR2 GJD3 SOX18 CBFA2T3
AC018755.16 HPD MPND COL26A1 CDR2L UBTF SLC39A3 PRR36 ADAT3 TRAF7 STRN4 CXXC5 SNRNP25 MIF ZGLP1 GET3 UBE2M CLPTM1 BPIFB4 PIK3R2 RTN4RL1 HABP4 GAMT PTMS AC005559.3
CPLX1 NR2F6 FAM89B TLX3 SELENOO RPUSD1 POMGNT2 EPOP RPL36 ADAMTSL5 RNF126 MRPS12 WBP2 ERG S1PR5 TXNL4A B4GALNT4 MAPK4 CASKIN2 RPLP2 HCN2 PIMREG NHLH1 HOXD4 NPAS1
GSK3A U2AF2 TOB2 GAS2L1 TEAD4 GLI1 RNASEK SYT7 TMCC2 MBOAT7 GNG13 TFPT RP1-169K13.3 GPS1 INPP5J ZNF837 MEIOSIN HIC2 GADD45GIP1 LRRC26 PRMT1 CKB METTL26 DIRAS1 PIH1D1
PCGF2 CHCHD10 PFDN6 USP5 GRINA TESK1 MRPL12 FBXL15 NHERF1 ISM1 PVRIG2P C6orf136 GAS2L2 METRN SNRNP70 RANBP3 TIMM13 CDC34 MMP15 CXXC1 CHCHD6 STX10 REEP6 IMPDH1 STRA13
MRPL4 PUF60 MON1A CLPP ANKRD13B RAB11FIP3 C19orf53 STUB1 SP8 CNOT3 PPP5C HEY2 YIF1B INAFM1 CCDC116 LIN7B ITPKA KHSRP OTX1 ATG4D MAGEA12 FGFRL1 MRPL34 TMEM147 TUFM
DISP1 NPTX1 TLE2 CHLSN FBXL14 RTN2 CCNO MAFA SSBP3 CD70 DPM3 CLTB WASF1 CHKB-CPT1B FOXA1 SAP25 ACO2 LRRC73 UBALD1 CCER2 RTN4RL2 PHF23 PEX14 SYNGR3 DUSP8
ASPHD1 KLF16 MAGEB6 GP1BB G6PD ABHD8 PFN1 SMIM1 KLF18 CCNE1 SYCE3 ZNF580 NDUFAF3 C1QTNF8 CBX2 INO80E IGHVII-44-2 CSAG1 SGCA ZNF579 PTBP1 NT5DC2 CACNG3 RPS15 CCDC92B
